lysosomal lumen
Gallus gallus, Gene Ontology annotations

The volume enclosed within the lysosomal membrane.

Identifier: GO:0043202
Parent terms: is a vacuolar lumen; part of lysosome
Aspect: cellular component
Evidence codes: IBA biological aspect of ancestor; IEA electronic annotation; ISS sequence or structural similarity

Genes annotated directly (5):
- IDS (iduronate 2-sulfatase): is active in, IEA | located in, IEA
- LGMN (legumain): is active in, IBA; IEA
- NSG1 (neuronal vesicle trafficking associated 1): located in, ISS; IEA
- PLD3 (phospholipase D family member 3): is active in, IEA | located in, IEA
- RNASET2 (ribonuclease T2): is active in, IEA | located in, IEA

Genes annotated directly: is active in, IEA (4):
SGSH MAN2B2 NAGLU GUSB

Genes annotated directly: located in, IEA (5):
- ACP2 (acid phosphatase 2, lysosomal)
- EPDR1 (ependymin related 1)
- FASLG (Fas ligand (TNF superfamily, member 6))
- PDGFRB (platelet derived growth factor receptor beta)
- SCARB2 (scavenger receptor class B member 2)
